# br (broad)

Organism: Drosophila melanogaster
Source: TFLink, small- and large-scale evidence

Targets (8):
ct, Ddc, dib, Dronc, Eig71Eg, Hsp26, ntc, phtm
